# peptide metabolic process

Organism: Homo sapiens
Source: Gene Ontology annotations
Aspect: biological process
Evidence codes: IBA biological aspect of ancestor; IDA direct assay; IEA electronic annotation; ISS sequence or structural similarity; TAS traceable author statement

The chemical reactions and pathways involving peptides, compounds of two or more amino acids where the alpha carboxyl group of one is bound to the alpha amino group of another.

Genes annotated directly (5):
- ABCB9 (ATP binding cassette subfamily B member 9): involved in, IDA PMID:25646430; IDA PMID:31417173
- CMA1 (chymase 1): involved in, IEA
- DNPEP (aspartyl aminopeptidase): involved in, TAS PMID:9632644
- MME (membrane metalloendopeptidase): involved in, ISS; IEA
- PAM (peptidylglycine alpha-amidating monooxygenase): involved in, IEA

Genes annotated directly: involved in, IBA (5):
CPD, CPE, CPM, CPN1, CPZ

Shown not to apply (1):
- AEBP1 (AE binding protein 1): involved in, IBA

Further genes annotated to more specific terms (43):
ACE, ADAMTS13, ANPEP, BDH2, CNDP2, CPA4, CPQ, CTSH, DMD, ECE1, ELANE, ENPEP, ERAP1, ERAP2, FURIN, GCLC, GCLM, GGT1, GGT2P, GGT3P, GSS, HAGH, IDE, KLK5, KLK7,
LANCL1, LANCL2, LANCL3, LNPEP, LTA4H, LVRN, MGST2, NAALADL1, NPEPPS, NPEPPSP1, PCSK1, PCSK5, PGLYRP2, SLC1A1, SLC1A2, TAPBP, TPP1, TRHDE

Identifier: GO:0006518
Synonyms: peptide metabolism
Parent terms: is a metabolic process
Child terms with annotated genes: peptide modification (8); peptide biosynthetic process (17); peptide catabolic process (20); peptide stabilization (1)
